ITGA3
Homo sapiens, miEAA, miRTarBase mature

microRNAs (99):
hsa-miR-1255a, hsa-miR-6840-3p, hsa-miR-6785-5p, hsa-miR-101-3p, hsa-miR-4266, hsa-miR-4505, hsa-miR-6825-5p, hsa-miR-4716-3p, hsa-miR-6788-5p, hsa-miR-381-3p, hsa-miR-199a-5p, hsa-let-7b-3p, hsa-miR-4695-5p, hsa-miR-7106-5p, hsa-let-7f-1-3p, hsa-let-7f-5p, hsa-miR-7160-5p, hsa-miR-30c-1-3p, hsa-miR-6794-5p, hsa-miR-5698, hsa-miR-3652, hsa-let-7b-5p, hsa-miR-520d-5p, hsa-miR-1225-3p, hsa-miR-5787,
hsa-miR-4430, hsa-miR-98-5p, hsa-miR-4779, hsa-miR-3661, hsa-miR-3122, hsa-miR-124-3p, hsa-miR-3689a-3p, hsa-miR-4478, hsa-miR-144-5p, hsa-miR-1-3p, hsa-miR-3913-5p, hsa-miR-136-3p, hsa-let-7g-5p, hsa-miR-5582-5p, hsa-miR-300, hsa-miR-3682-3p, hsa-miR-30b-3p, hsa-miR-6891-5p, hsa-miR-647, hsa-miR-30c-2-3p, hsa-miR-1287-5p, hsa-let-7e-5p, hsa-let-7a-5p, hsa-miR-485-5p, hsa-miR-887-5p,
hsa-miR-6842-3p, hsa-miR-4433a-3p, hsa-miR-665, hsa-miR-6807-5p, hsa-miR-4723-5p, hsa-miR-6883-5p, hsa-miR-4728-5p, hsa-miR-26b-5p, hsa-miR-450a-1-3p, hsa-miR-6870-5p, hsa-miR-6779-5p, hsa-miR-4500, hsa-miR-605-3p, hsa-miR-4457, hsa-miR-215-5p, hsa-miR-3173-3p, hsa-miR-6797-5p, hsa-miR-98-3p, hsa-miR-202-3p, hsa-miR-7162-3p, hsa-let-7i-5p, hsa-miR-1255b-5p, hsa-miR-524-5p, hsa-let-7c-5p, hsa-miR-199b-5p,
hsa-miR-3689c, hsa-miR-4668-5p, hsa-miR-1273h-5p, hsa-miR-6780a-5p, hsa-miR-199a-3p, hsa-miR-6799-5p, hsa-miR-6513-5p, hsa-let-7a-3p, hsa-miR-4652-3p, hsa-miR-3929, hsa-miR-1249-5p, hsa-miR-7111-5p, hsa-miR-6744-5p, hsa-miR-3689b-3p, hsa-miR-149-3p, hsa-miR-192-5p, hsa-miR-1233-3p, hsa-miR-4666a-3p, hsa-miR-631, hsa-miR-6894-5p, hsa-let-7d-5p, hsa-miR-199b-3p, hsa-miR-4458, hsa-miR-6884-5p
